Felis catus: curated Gene Ontology annotations (part 3 of 4)
Source: UniProt-GOA
Evidence codes: EXP inferred from experiment; IDA direct assay; IPI physical interaction; ISS sequence or structural similarity; ND no data; TAS traceable author statement

negative regulation of stress-activated MAPK cascade (biological process, GO:0032873)
- MYC: involved in, ISS
- PPIA: involved in, ISS

negative regulation of synaptic transmission (biological process, GO:0050805)
- apM1: involved in, ISS

negative regulation of transcription by RNA polymerase II (biological process, GO:0000122)
- MDM2: involved in, ISS
- FASLG: involved in, ISS

negative regulation of translation (biological process, GO:0017148)
- QKI: involved in, ISS

negative regulation of tumor necrosis factor production (biological process, GO:0032720)
- apM1: involved in, ISS

negative regulation of tumor necrosis factor-mediated signaling pathway (biological process, GO:0010804)
- apM1: involved in, ISS

negative regulation of vascular associated smooth muscle cell migration (biological process, GO:1904753)
- apM1: involved in, ISS

negative regulation of vascular associated smooth muscle cell proliferation (biological process, GO:1904706)
- apM1: involved in, ISS

negative regulation of vasoconstriction (biological process, GO:0045906)
- ITGB1: involved in, ISS

neuron apoptotic process (biological process, GO:0051402)
- GAPDH: involved in, ISS

neuron cellular homeostasis (biological process, GO:0070050)
- IFNB1: involved in, ISS

neuron projection development (biological process, GO:0031175)
- MYOC: involved in, ISS

neutrophil activation (biological process, GO:0042119)
- IL15: involved in, ISS

neutrophil chemotaxis (biological process, GO:0030593)
- CXCL8 (Interleukin-8): involved in, ISS
- PPIA: involved in, ISS
- C5NM73: involved in, ISS

non-canonical Wnt signaling pathway (biological process, GO:0035567)
- MYOC: involved in, ISS

nuclear receptor-mediated steroid hormone signaling pathway (biological process, GO:0030518)
- ESR1: involved in, ISS

nucleotide-excision repair (biological process, GO:0006289)
- TP53: involved in, ISS
- BRCA2: involved in, ISS

obsolete mitochondrion-endoplasmic reticulum membrane tethering (biological process, GO:1990456)
- ATP2A2: involved in, ISS

obsolete vesicle docking (biological process, GO:0048278)
- CAV2: involved in, ISS PMID:12743374

odontogenesis (biological process, GO:0042476)
- INHBA: involved in, ISS

oligodendrocyte apoptotic process (biological process, GO:0097252)
- TP53: involved in, ISS

oocyte development (biological process, GO:0048599)
- ZP3: involved in, ISS

optokinetic behavior (biological process, GO:0007634)
- OPN4: involved in, ISS

organelle localization by membrane tethering (biological process, GO:0140056)
- ATP2A2: involved in, ISS

osteoblast differentiation (biological process, GO:0001649)
- MYOC: involved in, ISS
- C5NM73: involved in, ISS

osteoclast differentiation (biological process, GO:0030316)
- CSF1R: involved in, ISS

ovarian follicle development (biological process, GO:0001541)
- KIT: involved in, ISS
- INHBA: involved in, ISS

paracrine signaling (biological process, GO:0038001)
- CD34: involved in, ISS
- PDGFB: involved in, ISS

paranodal junction assembly (biological process, GO:0030913)
- CD9: involved in, ISS

peptidyl-cysteine S-trans-nitrosylation (biological process, GO:0035606)
- GAPDH: involved in, ISS

peptidyl-tyrosine phosphorylation (biological process, GO:0018108)
- FES: involved in, ISS
- CSF1R: involved in, ISS
- PDGFB: involved in, ISS

phagocytosis (biological process, GO:0006909)
- LEP: involved in, ISS

phospholipase C-activating G protein-coupled receptor signaling pathway (biological process, GO:0007200)
- ESR1: involved in, ISS
- OPN4: involved in, ISS

phospholipid biosynthetic process (biological process, GO:0008654)
- FLVCR1: involved in, ISS

phototransduction (biological process, GO:0007602)
- OPN4: involved in, ISS

phototransduction, visible light (biological process, GO:0007603)
- RHO: involved in, ISS

pigment granule maturation (biological process, GO:0048757)
- CD63: involved in, ISS

pigmentation (biological process, GO:0043473)
- KIT: involved in, ISS

platelet activation (biological process, GO:0030168)
- CD40LG: involved in, ISS
- PPIA: involved in, ISS

platelet aggregation (biological process, GO:0070527)
- PPIA: involved in, ISS

platelet-derived growth factor receptor signaling pathway (biological process, GO:0048008)
- PDGFB: involved in, ISS

positive chemotaxis (biological process, GO:0050918)
- MET (Hepatocyte growth factor receptor): involved in, ISS

positive regulation of ATP-dependent activity (biological process, GO:0032781)
- Q8HYJ1: involved in, ISS

positive regulation of B cell activation (biological process, GO:0050871)
- TLR9: involved in, ISS

positive regulation of B cell apoptotic process (biological process, GO:0002904)
- IL10: involved in, ISS

positive regulation of B cell proliferation (biological process, GO:0030890)
- TFRC: involved in, ISS
- TLR9: involved in, ISS

positive regulation of D-glucose import across plasma membrane (biological process, GO:0046326)
- PTH: involved in, ISS
- apM1: involved in, ISS

positive regulation of DNA binding (biological process, GO:0043388)
- EGF (Pro-epidermal growth factor): involved in, ISS

positive regulation of DNA biosynthetic process (biological process, GO:2000573)
- PDGFB: involved in, ISS

positive regulation of DNA-templated transcription (biological process, GO:0045893)
- ESR1: involved in, ISS
- MYC: involved in, ISS
- BRCA2: involved in, ISS
- PDGFB: involved in, ISS
- INHBA: involved in, ISS
- ZP3: involved in, ISS
- Q9XSY6: involved in, ISS

positive regulation of ERK1 and ERK2 cascade (biological process, GO:0070374)
- ADRB3: involved in, ISS
- FSHR: involved in, ISS
- CSF1R: involved in, ISS
- PDGFB: involved in, ISS
- C5NM73: involved in, ISS

positive regulation of MAP kinase activity (biological process, GO:0043406)
- PDGFB: involved in, ISS

positive regulation of MAPK cascade (biological process, GO:0043410)
- ADRB2: involved in, ISS
- ADRB3: involved in, ISS
- TLR9: involved in, ISS
- LEP: involved in, ISS
- PDGFB: involved in, ISS
- PPIA: involved in, ISS
- EGF: involved in, ISS

positive regulation of NLRP3 inflammasome complex assembly (biological process, GO:1900227)
- TLR4: involved in, ISS
- TLR9: involved in, ISS

positive regulation of T cell proliferation (biological process, GO:0042102)
- TFRC: involved in, ISS
- CD40LG: involved in, ISS
- LEP: involved in, ISS
- CD28: involved in, ISS
- ZP3: involved in, ISS

positive regulation of T cell receptor signaling pathway (biological process, GO:0050862)
- CD28: involved in, ISS

positive regulation of T-helper 1 cell cytokine production (biological process, GO:2000556)
- IL18: involved in, ISS
- IL1B: involved in, ISS

positive regulation of TOR signaling (biological process, GO:0032008)
- LEP: involved in, ISS

positive regulation of TORC1 signaling (biological process, GO:1904263)
- PIM1: involved in, ISS

positive regulation of acrosomal vesicle exocytosis (biological process, GO:2000368)
- ZP3: involved in, ISS

positive regulation of acrosome reaction (biological process, GO:2000344)
- ZP3: involved in, ISS

positive regulation of amyloid-beta formation (biological process, GO:1902004)
- CASP3: involved in, ISS

positive regulation of angiogenesis (biological process, GO:0045766)
- CD34: involved in, ISS

positive regulation of antral ovarian follicle growth (biological process, GO:2000388)
- ZP3: involved in, ISS

positive regulation of apoptotic process (biological process, GO:0043065)
- TNF: involved in, ISS
- bax: involved in, ISS
- TP53: involved in, ISS

positive regulation of appetite (biological process, GO:0032100)
- GHRL: involved in, ISS

positive regulation of autophagosome maturation (biological process, GO:1901098)
- ADRB2: involved in, ISS

positive regulation of autophagy (biological process, GO:0010508)
- IFNB1: involved in, ISS
- IFNG: involved in, ISS

positive regulation of blood vessel endothelial cell migration (biological process, GO:0043536)
- PDGFB: involved in, ISS

positive regulation of bone mineralization (biological process, GO:0030501)
- SLC20A2: involved in, ISS

positive regulation of brown fat cell differentiation (biological process, GO:0090336)
- PIM1: involved in, ISS

positive regulation of cAMP/PKA signal transduction (biological process, GO:0141163)
- apM1: involved in, ISS

positive regulation of calcium ion import (biological process, GO:0090280)
- PDGFB: involved in, ISS

positive regulation of calcium ion transport (biological process, GO:0051928)
- C5NM73: involved in, ISS

positive regulation of calcium-mediated signaling (biological process, GO:0050850)
- C5NM73: involved in, ISS

positive regulation of canonical NF-kappaB signal transduction (biological process, GO:0043123)
- apM1: involved in, ISS
- GAPDH: involved in, ISS

positive regulation of cardiac muscle cell apoptotic process (biological process, GO:0010666)
- ADRB2: involved in, ISS
- ADRB1: involved in, ISS

positive regulation of cardiac muscle cell contraction (biological process, GO:0106134)
- ADRB2: involved in, ISS

positive regulation of cell migration (biological process, GO:0030335)
- ITGB1: involved in, ISS
- MYOC: involved in, ISS
- PDGFB: involved in, ISS
- C5NM73: involved in, ISS

positive regulation of cell population proliferation (biological process, GO:0008284)
- DPP4: involved in, ISS
- CSF1R: involved in, ISS
- PDGFB: involved in, ISS
- EGF: involved in, ISS

positive regulation of chemotaxis (biological process, GO:0050921)
- PDGFB: involved in, ISS

positive regulation of cholesterol efflux (biological process, GO:0010875)
- apM1: involved in, ISS (occurs in macrophage)

positive regulation of cold-induced thermogenesis (biological process, GO:0120162)
- ALPL: involved in, ISS

positive regulation of cytokine production (biological process, GO:0001819)
- IL10: involved in, ISS
- CASP1: involved in, ISS

positive regulation of cytoplasmic translation (biological process, GO:2000767)
- PKM: involved in, ISS

positive regulation of cytosolic calcium ion concentration (biological process, GO:0007204)
- ESR1: involved in, ISS
- GHRL: involved in, ISS

positive regulation of dendritic cell cytokine production (biological process, GO:0002732)
- KIT: involved in, ISS

positive regulation of dopamine receptor signaling pathway (biological process, GO:0060161)
- CAV2: involved in, ISS PMID:15569306

positive regulation of double-strand break repair (biological process, GO:2000781)
- OOEP: involved in, ISS

positive regulation of double-strand break repair via homologous recombination (biological process, GO:1905168)
- OOEP: involved in, ISS

positive regulation of endothelial cell chemotaxis (biological process, GO:2001028)
- MET: involved in, ISS

positive regulation of endothelial cell proliferation (biological process, GO:0001938)
- PDGFB: involved in, ISS

positive regulation of epithelial cell proliferation (biological process, GO:0050679)
- MYC: involved in, ISS

positive regulation of erythrocyte differentiation (biological process, GO:0045648)
- INHBA: involved in, ISS

positive regulation of establishment of endothelial barrier (biological process, GO:1903142)
- PROC: involved in, ISS

positive regulation of exit from mitosis (biological process, GO:0031536)
- BIRC5: involved in, ISS

positive regulation of extrinsic apoptotic signaling pathway in absence of ligand (biological process, GO:2001241)
- INHBA: involved in, ISS

positive regulation of fatty acid metabolic process (biological process, GO:0045923)
- apM1: involved in, ISS

positive regulation of fibroblast proliferation (biological process, GO:0048146)
- MYC: involved in, ISS
- PDGFB: involved in, ISS

positive regulation of focal adhesion assembly (biological process, GO:0051894)
- MYOC: involved in, ISS

positive regulation of follicle-stimulating hormone secretion (biological process, GO:0046881)
- Q6X2S3: involved in, ISS

positive regulation of gene expression (biological process, GO:0010628)
- SRY: involved in, ISS
- C5NM73: involved in, ISS

positive regulation of glomerular filtration (biological process, GO:0003104)
- PDGFB: involved in, ISS

positive regulation of glomerular mesangial cell proliferation (biological process, GO:0072126)
- PDGFB: involved in, ISS

positive regulation of glycogen (starch) synthase activity (biological process, GO:2000467)
- apM1: involved in, ISS

positive regulation of glycogen biosynthetic process (biological process, GO:0045725)
- PTH: involved in, ISS

positive regulation of granulocyte colony-stimulating factor production (biological process, GO:0071657)
- CD34: involved in, ISS

positive regulation of humoral immune response (biological process, GO:0002922)
- ZP3: involved in, ISS

positive regulation of hyaluronan biosynthetic process (biological process, GO:1900127)
- PDGFB: involved in, ISS

positive regulation of immunoglobulin production (biological process, GO:0002639)
- TLR9: involved in, ISS

positive regulation of inflammatory response (biological process, GO:0050729)
- IL18: involved in, ISS
- ZP3: involved in, ISS
- C5NM73: involved in, ISS

positive regulation of insulin secretion (biological process, GO:0032024)
- GHRL: involved in, ISS

positive regulation of integrin-mediated signaling pathway (biological process, GO:2001046)
- CD63: involved in, ISS

positive regulation of interferon-alpha production (biological process, GO:0032727)
- TLR9: involved in, ISS

positive regulation of interferon-beta production (biological process, GO:0032728)
- TLR9: involved in, ISS

positive regulation of interleukin-1 beta production (biological process, GO:0032731)
- TLR4: involved in, ISS
- CASP1: involved in, ISS
- C5NM73: involved in, ISS

positive regulation of interleukin-10 production (biological process, GO:0032733)
- CD40LG: involved in, ISS
- CD28: involved in, ISS

positive regulation of interleukin-12 production (biological process, GO:0032735)
- LEP: involved in, ISS

positive regulation of interleukin-2 production (biological process, GO:0032743)
- CD28: involved in, ISS

positive regulation of interleukin-4 production (biological process, GO:0032753)
- CD40LG: involved in, ISS
- ZP3: involved in, ISS
- CD28: involved in, ISS

positive regulation of interleukin-6 production (biological process, GO:0032755)
- LEP: involved in, ISS

positive regulation of interleukin-8 production (biological process, GO:0032757)
- LEP: involved in, ISS
- apM1: involved in, ISS

positive regulation of intrinsic apoptotic signaling pathway (biological process, GO:2001244)
- bax: involved in, ISS
- TP53: involved in, ISS

positive regulation of isotype switching (biological process, GO:0045830)
- TFRC: involved in, ISS

positive regulation of leukocyte migration (biological process, GO:0002687)
- ZP3: involved in, ISS

positive regulation of lipid catabolic process (biological process, GO:0050996)
- ADRB3: involved in, ISS

positive regulation of lipophagy (biological process, GO:1904504)
- ADRB2: involved in, ISS

positive regulation of macroautophagy (biological process, GO:0016239)
- IL4 (Interleukin-4): involved in, ISS

positive regulation of mast cell cytokine production (biological process, GO:0032765)
- KIT: involved in, ISS

positive regulation of meiotic nuclear division (biological process, GO:0045836)
- OOEP: involved in, ISS

positive regulation of metanephric mesenchymal cell migration (biological process, GO:2000591)
- PDGFB: involved in, ISS

positive regulation of metanephric mesenchymal cell migration by platelet-derived growth factor receptor-beta signaling pathway (biological process, GO:0035793)
- PDGFB: involved in, ISS

positive regulation of microtubule polymerization (biological process, GO:0031116)
- FES: involved in, ISS

positive regulation of mitochondrial depolarization (biological process, GO:0051901)
- MYOC: involved in, ISS

positive regulation of mitotic cell cycle (biological process, GO:0045931)
- BIRC5: involved in, ISS

positive regulation of mitotic nuclear division (biological process, GO:0045840)
- PDGFB: involved in, ISS
- CD28: involved in, ISS

positive regulation of monocyte chemotactic protein-1 production (biological process, GO:0071639)
- apM1: involved in, ISS

positive regulation of myeloid cell apoptotic process (biological process, GO:0033034)
- apM1: involved in, ISS

positive regulation of myeloid cell differentiation (biological process, GO:0045639)
- FES: involved in, ISS

positive regulation of natural killer cell chemotaxis (biological process, GO:2000503)
- C5NM73: involved in, ISS

positive regulation of neuron apoptotic process (biological process, GO:0043525)
- bax: involved in, ISS
- C5NM73: involved in, ISS

positive regulation of neuron projection development (biological process, GO:0010976)
- FES: involved in, ISS
- ARSB: involved in, ISS

positive regulation of neurotransmitter secretion (biological process, GO:0001956)
- BGLAP: involved in, ISS

positive regulation of nitric oxide biosynthetic process (biological process, GO:0045429)
- ESR1: involved in, ISS

positive regulation of nitric-oxide synthase activity (biological process, GO:0051000)
- ESR1: involved in, ISS

positive regulation of odontogenesis (biological process, GO:0042482)
- CD34: involved in, ISS

positive regulation of ovarian follicle development (biological process, GO:2000386)
- ZP3: involved in, ISS

positive regulation of ovulation (biological process, GO:0060279)
- Q6X2S3: involved in, ISS
- INHBA: involved in, ISS

positive regulation of p38MAPK cascade (biological process, GO:1900745)
- LEP: involved in, ISS

positive regulation of peptidyl-tyrosine phosphorylation (biological process, GO:0050731)
- IL15: involved in, ISS

positive regulation of phagocytosis (biological process, GO:0050766)
- IL15: involved in, ISS

positive regulation of phosphatidylinositol 3-kinase/protein kinase B signal transduction (biological process, GO:0051897)
- FSHR: involved in, ISS
- LEP: involved in, ISS
- MYOC: involved in, ISS
- CSF1R: involved in, ISS
- PDGFB: involved in, ISS

positive regulation of protein localization to nucleus (biological process, GO:1900182)
- EDN1: involved in, ISS

positive regulation of protein localization to plasma membrane (biological process, GO:1903078)
- ITGB1: involved in, ISS

positive regulation of protein phosphorylation (biological process, GO:0001934)
- PPIA: involved in, ISS

positive regulation of protein-containing complex assembly (biological process, GO:0031334)
- bax: involved in, ISS

positive regulation of reactive oxygen species metabolic process (biological process, GO:2000379)
- PDGFB: involved in, ISS

positive regulation of receptor internalization (biological process, GO:0002092)
- CD63: involved in, ISS

positive regulation of receptor signaling pathway via JAK-STAT (biological process, GO:0046427)
- LEP: involved in, ISS

positive regulation of receptor signaling pathway via STAT (biological process, GO:1904894)
- IL6: involved in, ISS

positive regulation of release of cytochrome c from mitochondria (biological process, GO:0090200)
- bax: involved in, ISS

positive regulation of renal albumin absorption (biological process, GO:2000534)
- apM1: involved in, ISS

positive regulation of response to food (biological process, GO:0032097)
- GHRL: involved in, ISS

positive regulation of signal transduction (biological process, GO:0009967)
- apM1: involved in, ISS

positive regulation of smooth muscle cell migration (biological process, GO:0014911)
- PDGFB: involved in, ISS

positive regulation of smooth muscle cell proliferation (biological process, GO:0048661)
- PDGFB: involved in, ISS

positive regulation of sprouting angiogenesis (biological process, GO:1903672)
- PKM: involved in, ISS

positive regulation of steroid biosynthetic process (biological process, GO:0010893)
- CGA: involved in, ISS

positive regulation of stress fiber assembly (biological process, GO:0051496)
- MYOC: involved in, ISS

positive regulation of substrate adhesion-dependent cell spreading (biological process, GO:1900026)
- MYOC: involved in, ISS

positive regulation of synapse assembly (biological process, GO:0051965)
- GHRL: involved in, ISS

positive regulation of toll-like receptor 9 signaling pathway (biological process, GO:0034165)
- TLR9: involved in, ISS

positive regulation of transcription by RNA polymerase II (biological process, GO:0045944)
- MYC: involved in, ISS
- PSIP1: involved in, ISS
- TP53: involved in, ISS
- IL10: involved in, ISS
- INHBA: involved in, ISS

positive regulation of tumor necrosis factor production (biological process, GO:0032760)
- LEP: involved in, ISS
- C5NM73: involved in, ISS

positive regulation of type I interferon production (biological process, GO:0032481)
- GAPDH: involved in, ISS

positive regulation of type II interferon production (biological process, GO:0032729)
- IL18: involved in, ISS
- TLR9: involved in, ISS
- IL1B: involved in, ISS
- ZP3: involved in, ISS

positive regulation of type IV hypersensitivity (biological process, GO:0001809)
- ZP3: involved in, ISS

positive regulation of tyrosine phosphorylation of STAT protein (biological process, GO:0042531)
- CSF1R: involved in, ISS

positive regulation of ubiquitin-protein transferase activity (biological process, GO:0051443)
- BMI1: involved in, ISS

positive regulation of vascular associated smooth muscle cell proliferation (biological process, GO:1904707)
- PDGFB: involved in, ISS

positive regulation of vasculogenesis (biological process, GO:2001214)
- CD34: involved in, ISS

positive regulation of xenobiotic detoxification by transmembrane export across the plasma membrane (biological process, GO:1905701)
- PIM1: involved in, ISS

prevention of polyspermy (biological process, GO:0060468)
- ZP2: involved in, ISS PMID:22472438

progesterone metabolic process (biological process, GO:0042448)
- CYP17A1: involved in, ISS

progesterone secretion (biological process, GO:0042701)
- INHBA: involved in, ISS

prostaglandin biosynthetic process (biological process, GO:0001516)
- PTGDS: involved in, ISS

prostaglandin secretion (biological process, GO:0032310)
- LEP: involved in, ISS

protein autophosphorylation (biological process, GO:0046777)
- CSF1R: involved in, ISS

protein autoprocessing (biological process, GO:0016540)
- CTSL: involved in, ISS
- CASP1: involved in, ISS

protein folding (biological process, GO:0006457)
- G3XEW6: involved in, ISS

protein peptidyl-prolyl isomerization (biological process, GO:0000413)
- PPIA: involved in, ISS

protein phosphorylation (biological process, GO:0006468)
- PDGFB: involved in, ISS

protein stabilization (biological process, GO:0050821)
- GAPDH: involved in, ISS

protein storage (biological process, GO:0140089)
- OOEP: involved in, ISS

protein ubiquitination (biological process, GO:0016567)
- MDM2: involved in, ISS

protein-containing complex localization (biological process, GO:0031503)
- BIRC5: involved in, ISS

proteolysis (biological process, GO:0006508)
- F9: involved in, ISS
- CASP3: involved in, ISS

proton motive force-driven ATP synthesis (biological process, GO:0015986)
- MT-ATP6: involved in, ISS

proton transmembrane transport (biological process, GO:1902600)
- MT-ATP6: involved in, ISS

pyroptotic inflammatory response (biological process, GO:0070269)
- CASP1: involved in, ISS

rRNA metabolic process (biological process, GO:0016072)
- MYC: acts upstream of, ISS

reactive oxygen species metabolic process (biological process, GO:0072593)
- PDGFB: involved in, ISS

receptor guanylyl cyclase signaling pathway (biological process, GO:0007168)
- NPPA: involved in, ISS
- NPPB: involved in, ISS

receptor internalization (biological process, GO:0031623)
- ITGB1: involved in, ISS
- TFRC: involved in, ISS
- CD9: involved in, ISS
- CAV1: involved in, ISS

receptor-mediated endocytosis (biological process, GO:0006898)
- ADRB2: involved in, ISS

reelin-mediated signaling pathway (biological process, GO:0038026)
- PAFAH1B1: involved in, ISS

regulation of B cell differentiation (biological process, GO:0045577)
- TLR9: involved in, ISS

regulation of DNA-templated transcription (biological process, GO:0006355)
- MYC: involved in, ISS

regulation of MAPK cascade (biological process, GO:0043408)
- MYOC: involved in, ISS

regulation of actin cytoskeleton organization (biological process, GO:0032956)
- CSF1R: involved in, ISS

regulation of angiogenesis (biological process, GO:0045765)
- LEP: involved in, ISS

regulation of apoptotic signaling pathway (biological process, GO:2001233)
- PPIA: involved in, ISS

regulation of astrocyte differentiation (biological process, GO:0048710)
- QKI: involved in, ISS

regulation of behavior (biological process, GO:0050795)
- C5NM73: involved in, ISS

regulation of blood pressure (biological process, GO:0008217)
- NPPA: involved in, ISS

regulation of bone remodeling (biological process, GO:0046850)
- LEP: involved in, ISS

regulation of bone resorption (biological process, GO:0045124)
- CSF1R: involved in, ISS

regulation of brown fat cell differentiation (biological process, GO:0090335)
- LEP: involved in, ISS

regulation of cell adhesion (biological process, GO:0030155)
- FES: involved in, ISS

regulation of cell cycle (biological process, GO:0051726)
- LEP: involved in, ISS

regulation of cell cycle G1/S phase transition (biological process, GO:1902806)
- CDKN1A: involved in, ISS

regulation of cell differentiation (biological process, GO:0045595)
- FES: involved in, ISS

regulation of cell division (biological process, GO:0051302)
- OOEP: involved in, ISS

regulation of cell motility (biological process, GO:2000145)
- FES: involved in, ISS

regulation of cell population proliferation (biological process, GO:0042127)
- FES: involved in, ISS

regulation of cell shape (biological process, GO:0008360)
- KIT: involved in, ISS
- FES: involved in, ISS
- CSF1R: involved in, ISS
- C5NM73: involved in, ISS

regulation of circadian rhythm (biological process, GO:0042752)
- OPN4: involved in, ISS

regulation of circadian sleep/wake cycle, sleep (biological process, GO:0045187)
- ADRB1: involved in, ISS
- PTGDS: involved in, ISS

regulation of collagen catabolic process (biological process, GO:0010710)
- ITGB1: involved in, ISS

regulation of cytokine production involved in inflammatory response (biological process, GO:1900015)
- LEP: involved in, ISS

regulation of endothelial cell proliferation (biological process, GO:0001936)
- LEP: involved in, ISS

regulation of epithelial cell migration (biological process, GO:0010632)
- ARSB: involved in, ISS

regulation of epithelial to mesenchymal transition (biological process, GO:0010717)
- QKI: involved in, ISS

regulation of establishment of protein localization (biological process, GO:0070201)
- OOEP: involved in, ISS

regulation of follicle-stimulating hormone secretion (biological process, GO:0046880)
- INHBA: involved in, ISS

regulation of gastric acid secretion (biological process, GO:0060453)
- KCNQ1: involved in, ISS

regulation of glucagon secretion (biological process, GO:0070092)
- IL6: involved in, ISS

regulation of glucose metabolic process (biological process, GO:0010906)
- apM1: involved in, ISS
